Gene list: PMC7299312-pgen.1008601.s013.xlsx-Endo I UP All treatments-Unnamed 6
Species: Homo sapiens
Database: Enrichr library Rummagene signatures
Study: PMC7299312
Set type: gene sets mined from supplementary tables of open-access papers
Resource: https://rummagene.com/

Labelled up (45):
IMPA2, NFIL3, SLC40A1, ECM2, PIK3R1, PLXNC1, CERS6, ENPP1, RASL11A, GRIA1, APOD, CFH, GPRC5B, MME, GPX3, FBXO32, RORB, ACSL1, CRYAB, DPP4, SORBS1, PTGER2, NLGN4X, GALNT15, THSD7A,
EPS8, MAOB, MMD, MGST1, PMP22, APCDD1, FKBP5, YBX3, MEDAG, SPSB1, NLGN4Y, ABCC9, PWWP3B, MYOCD, STMN2, IRS2, KLF6, CRISPLD2, DKK1, SLC7A8
